Organism: Homo sapiens
Source: Enrichr library Virus-Host PPI P-HIPSTer 2020
Set type: human proteins that interact, or are predicted to interact, with a virus or viral protein
Resource: http://phipster.org/

Genes (11):
CSNK2A1 IL18 CDK2 TRIB3 GRB2 STAT3 STAT1 GSK3B SRC ARHGEF4 ITGA4

Gene set: Yaba-like disease virus 14L protein (gene: 14L)
